Cell type: Plasmacytoid dendritic cell(pDC), Eye
Species: Homo sapiens
Database: CellMarker 2.0
Cell Ontology: CL:0000784
Papers: Intraocular dendritic cells characterize HLA-B27-associated acute anterior uveitis. eLife 2021 (PMID 34783307)
Tissue: Eye
Condition: normal

Marker genes (2):
- IL3RA (interleukin 3 receptor subunit alpha): experiment (PMID 34783307)
- CLEC4C (C-type lectin domain family 4 member C): experiment (PMID 34783307)
